protein kinase A catalytic subunit binding
Rattus norvegicus, Gene Ontology annotations

Binding to one or both of the catalytic subunits of protein kinase A.

Identifier: GO:0034236
Synonyms: PKA catalytic subunit binding
Parent terms: is a protein kinase binding; is a protein kinase A binding
Aspect: molecular function
Evidence codes: IBA biological aspect of ancestor; IDA direct assay; IEA electronic annotation; IPI physical interaction; ISO sequence orthology; ISS sequence or structural similarity

Genes annotated directly (11):
- Akap11 (A-kinase anchoring protein 11): enables, IDA PMID:8621616
- Csk (C-terminal Src kinase): enables, IEA; ISO
- Gsk3a (glycogen synthase kinase 3 alpha): enables, IPI with UniProtKB:P27791 PMID:11035810; ISO
- Prkar1a (protein kinase cAMP-dependent type I regulatory subunit alpha): enables, IBA; ISO
- Prkar1b (protein kinase cAMP-dependent type I regulatory subunit beta): enables, IBA; IEA; ISO
- Prkar2a (protein kinase cAMP-dependent type II regulatory subunit alpha): enables, IBA; ISO
- Prkar2b (protein kinase cAMP-dependent type II regulatory subunit beta): enables, IBA; IEA; ISO
- Rab13 (RAB13, member RAS oncogene family): enables, IPI with UniProtKB:P27791 PMID:23419316
- Ryr2 (ryanodine receptor 2): enables, IEA; ISO
- Smo (smoothened, frizzled class receptor): enables, ISS; ISO
- Sox9 (SRY-box transcription factor 9): enables, IEA; ISO

Genes annotated directly: enables, ISO (4):
- Ezr (ezrin)
- Gsk3b (glycogen synthase kinase 3 beta)
- Kcnq1 (potassium voltage-gated channel subfamily Q member 1)
- Pkia (cAMP-dependent protein kinase inhibitor alpha)
